# fructose and mannose metabolic pathway

Organism: Homo sapiens
Source: Rat Genome Database Pathway Ontology annotations
Evidence codes: EXP inferred from experiment; IEA electronic annotation

Those metabolic reactions involved in the synthesis, utilization and/or degradation of fructose and mannose, as depicted in the KEGG diagram.

Genes annotated directly: EXP from SMPDB; IEA from KEGG (18):
- SORD (sorbitol dehydrogenase)
- FPGT (fucose-1-phosphate guanylyltransferase)
- GMDS (GDP-mannose 4,6-dehydratase)
- PMM1 (phosphomannomutase 1)
- PHPT1 (phosphohistidine phosphatase 1)
- PFKFB1 (6-phosphofructo-2-kinase/fructose-2,6-biphosphatase 1)
- GMPPB (GDP-mannose pyrophosphorylase B)
- MPI (mannose phosphate isomerase)
- KHK (ketohexokinase)
- ALDOA (aldolase, fructose-bisphosphate A)
- GFUS (GDP-L-fucose synthase)
- TPI1 (triosephosphate isomerase 1)
- ALDOB (aldolase, fructose-bisphosphate B)
- AKR1B1 (aldo-keto reductase family 1 member B)
- FBP1 (fructose-bisphosphatase 1)
- HK1 (hexokinase 1)
- PFKL (phosphofructokinase, liver type)
- FCSK (fucose kinase)

Genes annotated directly: IEA from KEGG (18):
- PMM2 (phosphomannomutase 2)
- HKDC1 (hexokinase domain containing 1)
- ALDOC (aldolase, fructose-bisphosphate C)
- PFKP (phosphofructokinase, platelet)
- PFKFB4 (6-phosphofructo-2-kinase/fructose-2,6-biphosphatase 4)
- HK3 (hexokinase 3)
- PFKM (phosphofructokinase, muscle)
- MTMR1 (myotubularin related protein 1)
- GMPPA (GDP-mannose pyrophosphorylase A)
- PFKFB2 (6-phosphofructo-2-kinase/fructose-2,6-biphosphatase 2)
- MTMR2 (myotubularin related protein 2)
- MTMR7 (myotubularin related protein 7)
- HK2 (hexokinase 2)
- AKR1B10 (aldo-keto reductase family 1 member B10)
- PFKFB3 (6-phosphofructo-2-kinase/fructose-2,6-biphosphatase 3)
- FBP2 (fructose-bisphosphatase 2)
- TIGAR (TP53 induced glycolysis regulatory phosphatase)
- MTMR6 (myotubularin related protein 6)

Identifier: PW:0000041
Parent terms: is a carbohydrate metabolic pathway
